Organism: Rattus norvegicus
Source: Gene Ontology annotations
Aspect: molecular function
Evidence codes: EXP inferred from experiment; IBA biological aspect of ancestor; IDA direct assay; IEA electronic annotation; ISO sequence orthology; ISS sequence or structural similarity

Genes annotated directly (9):
- Adh4 (alcohol dehydrogenase 4 (class II), pi polypeptide): enables, ISO
- Akr1a1 (aldo-keto reductase family 1 member A1): enables, IBA; IEA; ISO
- Akr1b1 (aldo-keto reductase family 1 member B1): enables, IDA PMID:2114645; ISS; IBA; IEA; 1 more
- Akr1b10 (aldo-keto reductase family 1 member B10): enables, IDA PMID:20709016; IBA; IEA
- Akr1b15 (aldo-keto reductase family 1 member B15): enables, IDA PMID:20709016; IEA
- Akr1b7 (aldo-keto reductase family 1, member B7): enables, EXP PMID:21048316; EXP PMID:21168333; IBA; IEA; 1 more
- Akr1c1 (aldo-keto reductase family 1, member C1): enables, ISO
- Akr1c2 (aldo-keto reductase family 1, member C2): enables, IBA; ISO
- Akr1c3 (aldo-keto reductase family 1, member C3): enables, IBA; ISO

Genes annotated directly: enables, IBA (8):
Akr1c12 Akr1c12l1 Akr1c13 Akr1c14 Akr1c19 Akr1c8 Akr1d1 Akr1e2

GO term: aldose reductase (NADPH) activity
Catalysis of the reaction: an alditol + NADP+ = an aldose + NADPH + H+.
Identifier: GO:0004032
Synonyms: alditol:NADP+ 1-oxidoreductase activity
Parent terms: is a alcohol dehydrogenase (NADP+) activity
Child terms with annotated genes: D-xylose reductase (NADPH) activity (1); L-arabinose reductase (NADPH) activity (1)
